# microtubule depolymerization

Organism: Bos taurus
Source: Gene Ontology annotations
Aspect: biological process
Evidence codes: IBA biological aspect of ancestor; IEA electronic annotation; ISS sequence or structural similarity

The removal of tubulin heterodimers from one or both ends of a microtubule.

Genes annotated directly (2):
- KIF18B (kinesin family member 18B): involved in, IBA; IEA
- KIF2B (kinesin family member 2B): involved in, ISS; IEA

Genes annotated directly: involved in, IEA (4):
- KIF24 (kinesin family member 24)
- KIF2C (kinesin family member 2C)
- KIF18A (kinesin family member 18A)
- NCKAP5L (NCK associated protein 5 like)

Genes annotated directly: involved in, IBA (7):
- STMND1 (stathmin domain containing 1)
- F1N1C2
- KATNB1 (katanin regulatory subunit B1)
- STMN1 (stathmin 1)
- STMN3 (stathmin 3)
- A0A3Q1LQQ1
- KIF2A (kinesin family member 2A)

Identifier: GO:0007019
Synonyms: microtubule disassembly; microtubule shortening
Parent terms: is a microtubule polymerization or depolymerization; is a protein depolymerization; is a supramolecular fiber organization
